Organism: Homo sapiens
Source: DSigDB
Evidence: text mining of abstracts

Genes named with it (100):
- ABCA1 (ATP binding cassette subfamily A member 1): PMID 24743296, 22710095, 20585507, 24256145, 22285226, 21435358
- ABCC10 (ATP binding cassette subfamily C member 10): PMID 20156845, 20675369, 23345556, 19818767, 21208655
- ACKR5 (atypical chemokine receptor 5): PMID 22558981, 21254083, 21254083, 22619484, 22619484, 24782172
- AGT (angiotensinogen): PMID 21808233, 23816375, 23608099, 21029392, 20089896, 24762462
- AKR1B1 (aldo-keto reductase family 1 member B): PMID 21288726, 22687477, 20520742, 24662364, 21062005, 21062005
- ALB (albumin): PMID 22521326, 21348390, 21082387, 20943771, 24660848, 22021331
- AOX1 (aldehyde oxidase 1): PMID 23565774, 24141135, 23138020, 22138384, 24075932
- APRT (adenine phosphoribosyltransferase): PMID 24095606, 20210888, 21190152, 21299839, 23422484, 23665021
- AQP7 (aquaporin 7): PMID 22018417, 20380861, 21945491, 21945491, 21208655
- ATP1B1 (ATPase Na+/K+ transporting subunit beta 1): PMID 23572807, 21696390, 22504440, 23572665, 23480402
- ATP8A2 (ATPase phospholipid transporting 8A2): PMID 22654157, 20523060, 22404883, 20456686, 21299839, 22012129
- AURKB (aurora kinase B): PMID 23402912, 20652492, 24587195, 24582561, 20585507, 20585507
- BBS9 (Bardet-Biedl syndrome 9): PMID 24763601, 24425739, 23722502, 23687055, 24198668, 23852153
- BCL2 (BCL2 apoptosis regulator): PMID 21435358, 24466139, 22062776, 22565596, 20424542, 22211524
- CASP3 (caspase 3): PMID 24421756, 21435358, 22012129, 22996158, 24466139, 22062776
- CBS (cystathionine beta-synthase): PMID 24478945, 24505419, 24682703, 22021579, 23844167
- CCN2 (cellular communication network factor 2): PMID 24168513, 21602138, 21543205, 22041269, 22041269, 23812394
- CD4 (CD4 molecule): PMID 22393029, 20092710, 23229722, 20852186, 24430661, 22190029
- CDT1 (chromatin licensing and DNA replication factor 1): PMID 23916595, 22773077, 23686373, 21361037, 21660974, 21341280
- CFB (complement factor B): PMID 24218081, 23811567, 23052541, 23565774, 24811680, 24305210
- CLDN2 (claudin 2): PMID 21057779, 20956974, 20853098, 20853098, 24030525
- CROT (carnitine O-octanoyltransferase): PMID 21720212, 20738108, 20868530, 24813728, 21820956, 20678669
- CSF2 (colony stimulating factor 2): PMID 21619411, 22499513, 21592122, 21637990, 21125469, 24743276
- CSF3 (colony stimulating factor 3): PMID 21254083, 21254083, 22850292, 19878077, 21866617, 21866617
- CSN2 (casein beta): PMID 24781979, 22516881, 23604701, 20438836, 23365385, 19921493
- CYLD (CYLD lysine 63 deubiquitinase): PMID 22652364, 23626722, 21109856, 23618266, 24579973, 19902325
- CYP2C8 (cytochrome P450 family 2 subfamily C member 8): PMID 20460162, 20460162, 20460162, 20460162, 23701163
- CYREN (cell cycle regulator of NHEJ): PMID 24269174, 24845293, 22582872, 21637990, 21187688, 22124857
- DECR1 (2,4-dienoyl-CoA reductase 1): PMID 22918792, 24957892, 22833313, 21833829, 20305000, 22628202
- DIANPH: PMID 24732862, 23049542, 23159718, 21858384, 22012129, 24941801
- DSC2 (desmocollin 2): PMID 23995752, 24825125, 20537870, 24147368, 22477070, 22888752
- EDN1 (endothelin 1): PMID 20047678, 20565991, 22357920, 22357920, 24447812, 24447812
- EPHB2 (EPH receptor B2): PMID 22285226, 21860531, 22062776, 20368270, 23867456, 25027642
- F9 (coagulation factor IX): PMID 23365760, 22988498, 19935110, 19857201, 23435652
- FN1 (fibronectin 1): PMID 22558981, 22561496, 20091742, 20524699, 24941801, 20092710
- GCG (glucagon): PMID 20123273, 23244539, 20843823, 24106731, 21677044, 21677044
- GCK (glucokinase): PMID 23959231, 20843823, 22203099, 20372835, 22892885
- GPX1 (glutathione peroxidase 1): PMID 21614027, 23735076, 22577621, 24748438, 21445856, 21548553
- HBB (hemoglobin subunit beta): PMID 22973119, 24618902, 20105537, 24779123, 22365412, 23698547
- HERC2 (HECT and RLD domain containing E3 ubiquitin protein ligase 2): PMID 22721825, 22565596, 23564379, 24602114, 20382513
- HP (haptoglobin): PMID 19399613, 23379680, 23244539, 24879760, 20853098
- HPD (4-hydroxyphenylpyruvate dioxygenase): PMID 23402912, 20602336, 21377527, 23908031, 22721947, 21640804
- HSD17B6 (hydroxysteroid 17-beta dehydrogenase 6): PMID 20333442, 24929517, 22112775, 21188613, 23217110, 22573102
- ICAM1 (intercellular adhesion molecule 1): PMID 21553049, 21553049, 21860531, 21860531, 23625043, 20136425
- IGFBP1 (insulin like growth factor binding protein 1): PMID 22482470, 24256145, 23661372, 24370601, 23712705, 23712705
- IL10 (interleukin 10): PMID 23638009, 24487272, 23747854, 23813877, 23357715, 23289819
- IL1B (interleukin 1 beta): PMID 25073269, 25073269, 24662629, 20034811, 20034811, 19885845
- IL27 (interleukin 27): PMID 21254083, 21254083, 24430661, 19428234, 23998651
- IL6 (interleukin 6): PMID 23644129, 23432460, 21063745, 22707199, 23747854, 22219634
- INS (insulin): PMID 20085803, 22018417, 21864592, 21215289, 22550068, 25079465
- IRF6 (interferon regulatory factor 6): PMID 23365760, 20819508, 20368270, 22253906, 24475077
- ISYNA1 (inositol-3-phosphate synthase 1): PMID 24228602, 21435358, 22720351, 20016375, 21930604, 21930604
- JUP (junction plakoglobin): PMID 19951903, 20862781, 21517854, 25059041, 21570752
- KNG1 (kininogen 1): PMID 23222697, 20042654, 20376996, 24032393, 21258336
- KSR1 (kinase suppressor of ras 1): PMID 21475984, 24031992, 21336112, 23930490, 22353742, 20677605
- LDHA (lactate dehydrogenase A): PMID 22535541, 23024799, 20198687, 21155835, 21841021, 21696390
- LNPEP (leucyl and cystinyl aminopeptidase): PMID 23500114, 23330366, 22562467, 20935089, 22058316
- LYZ (lysozyme): PMID 23500620, 22322208, 21699976, 22079006, 22960322, 23804392
- MAPK3 (mitogen-activated protein kinase 3): PMID 21602138, 21860531, 23900194, 20609311, 24773946, 23843618
- MMP2 (matrix metallopeptidase 2): PMID 24615074, 24615074, 21543205, 20146476, 20382513
- MPO (myeloperoxidase): PMID 24099539, 21241520, 23077787, 23535337, 24811680, 21600397
- NDUFA5 (NADH:ubiquinone oxidoreductase subunit A5): PMID 20682769, 23186687, 21952367, 24440631, 22833313, 24742994
- NFAT5 (nuclear factor of activated T cells 5): PMID 22190709, 22190709, 22619484, 20368270, 20368270
- NFKB2 (nuclear factor kappa B subunit 2): PMID 22574981, 21056584, 22111071, 24585461, 22687555
- NPHS1 (NPHS1 adhesion molecule, nephrin): PMID 22730195, 21815695, 24732862, 23330403, 23755819, 23054783
- OCLN (occludin): PMID 23365365, 24492550, 20204129, 21977944, 24228602, 20484658
- OPTN (optineurin): PMID 21253895, 19878195, 21241520, 22617040, 21609799, 21609799
- PHETA1 (PH domain containing endocytic trafficking adaptor 1): PMID 21741990, 21296930, 20855949, 22984141, 22539019, 24574723
- PLXNA3 (plexin A3): PMID 23212761, 24372319, 23987457, 22630165, 23087088, 20639204
- POLD4 (DNA polymerase delta 4, accessory subunit): PMID 23215968, 21860531, 23247009, 23867456, 22216226, 20551953
- PPARG (peroxisome proliferator activated receptor gamma): PMID 24768062, 23169884, 24370601, 23251343, 23998651, 21659765
- PRDX2 (peroxiredoxin 2): PMID 24908511, 23247066, 22899811, 20524699, 20660281, 21945491
- PRRT2 (proline rich transmembrane protein 2): PMID 24389872, 20484658, 23900194, 23867456, 20089896, 22538237
- PRSS3 (serine protease 3): PMID 23243241, 23596974, 24918492, 24075932, 22539019, 20852186
- PVALB (parvalbumin): PMID 22352965, 22352990, 24816133, 24008958, 24365365
- RASGRF1 (Ras protein specific guanine nucleotide releasing factor 1): PMID 23656872, 22070784, 19895399, 20409003, 21227472, 21227472
- REEP5 (receptor accessory protein 5): PMID 23229856, 20615465, 23918220, 22327971, 22580211, 23608613
- RHO (rhodopsin): PMID 20204129, 20565311, 20514433, 21553049, 22943864, 24256145
- ROCK1 (Rho associated coiled-coil containing protein kinase 1): PMID 20091742, 24941801, 22652200, 22041269, 22041269, 20146476
- ROS1 (ROS proto-oncogene 1, receptor tyrosine kinase): PMID 24145753, 20436285, 21946064, 22910297, 23041250, 21819416
- SERPINF2 (serpin family F member 2): PMID 23528124, 23317855, 21515350, 24031759, 21577257, 24352970
- SHBG (sex hormone binding globulin): PMID 23296953, 21624216, 24887396, 22562467, 22720351, 24093749
- SLC25A16 (solute carrier family 25 member 16): PMID 19255843, 25037362, 21807437, 24012298, 23893019, 24157213
- SLC5A1 (solute carrier family 5 member 1): PMID 21140140, 23345556, 22773077, 20395849, 24245737
- SLC7A1 (solute carrier family 7 member 1): PMID 20575004, 20199231, 20707914, 21871917, 21871917, 23077787
- SLC9A6 (solute carrier family 9 member A6): PMID 19889898, 20962684, 24550968, 24088259, 24619270, 25054078
- SOD1 (superoxide dismutase 1): PMID 20522557, 21534629, 22579008, 22892885, 23415145, 23026387
- SORD (sorbitol dehydrogenase): PMID 22245674, 23849111, 22771766, 22710095, 22412983, 20514433
- STX1A (syntaxin 1A): PMID 22365200, 22348425, 22505447, 23175264, 23540335
- STX2 (syntaxin 2): PMID 22365200, 22348425, 25042529, 25042529, 22505447, 21188590
- TAOK1 (TAO kinase 1): PMID 24124747, 20735771, 24489270, 22989884, 24585461, 22687555
- TJP1 (tight junction protein 1): PMID 20204129, 22021714, 21977944, 24228602, 21534629, 22455314
- TLR2 (toll like receptor 2): PMID 22219634, 20472611, 23262249, 23262249, 21659765
- TLR4 (toll like receptor 4): PMID 22219634, 20472611, 20472611, 21570752, 24824124, 24824124
- TNF (tumor necrosis factor): PMID 21063745, 23820246, 22300506, 25073269, 25073269, 22996158
- TRAPPC9 (trafficking protein particle complex subunit 9): PMID 23221579, 19777584, 23959231, 22888752, 24016413, 24955744
- TREH (trehalase): PMID 21117456, 21553045, 21394451, 24443064, 22118579
- TTR (transthyretin): PMID 22510029, 22510029, 20092710, 24809408, 21135704
- VEGFA (vascular endothelial growth factor A): PMID 21553049, 24133029, 22949809, 20136425, 22234462
- WDTC1 (WD and tetratricopeptide repeats 1): PMID 21299839, 23422484, 21819416, 22837307, 23665021, 24166770

Compound: D-Sorbitol
